Relations of Homo sapiens ADH1A in curated interaction databases, through Pathway Commons

ADH1A interacts with ADH1B (BioGRID) [PMID 33961781]; CSNK2A2 (BioGRID) [PMID 21988832]; HADH (BioGRID) [PMID 21988832]; HNF1A (BIND) [PMID 14988562]; HPN (BioGRID) [PMID 33961781]; ONECUT1 (BIND) [PMID 14988562].